Organism: Macaca mulatta
Source: Gene Ontology annotations
Aspect: molecular function
Evidence codes: IBA biological aspect of ancestor; IEA electronic annotation

Genes annotated directly (3):
- CTNNB1 (catenin beta 1): enables, IEA; IBA
- JUP (junction plakoglobin): enables, IEA; IBA
- CDH13: enables, IEA; IBA

Genes annotated directly: enables, IEA (22):
- KDR (kinase insert domain receptor)
- NUMB (NUMB endocytic adaptor protein)
- PROM1 (prominin 1)
- CD46 (CD46 molecule)
- OLFM4 (olfactomedin 4)
- PTPN11 (protein tyrosine phosphatase non-receptor type 11)
- NDRG1 (N-myc downstream regulated 1)
- PTPRM (protein tyrosine phosphatase receptor type M)
- TBC1D2 (TBC1 domain family member 2)
- BMPR2 (bone morphogenetic protein receptor type 2)
- CTNNA1 (catenin alpha 1)
- ACVR1 (activin A receptor type 1)
- TRPC4 (transient receptor potential cation channel subfamily C member 4)
- PTPRJ (protein tyrosine phosphatase receptor type J)
- CTNNA2 (catenin alpha 2)
- MMP24 (matrix metallopeptidase 24)
- CTNNA3 (catenin alpha 3)
- PSEN1 (presenilin 1)
- P2RX4 (purinergic receptor P2X 4)
- PTPRT (protein tyrosine phosphatase receptor type T)
- PTPRH (protein tyrosine phosphatase receptor type H)
- CTNNAL1 (catenin alpha like 1)

Genes annotated directly: enables, IBA (27):
CDH24, CDH2, CDH9, CDH11, CDH17, PKP3, PKP1, PKP4, PKP2, CDH5, CDH6, CDH15, CDH26, CDH1, CDH10, CTNND2, CDH23, CDH18, CDH8, DCHS1, CDH12, CDH19, CDH7, CDH20, CDH4,
CDH3, CDH22

Genes annotated directly: enables, IBA; IEA (4):
- ARVCF (ARVCF delta catenin family member)
- CTNND1 (catenin delta 1)
- PTPRB (protein tyrosine phosphatase receptor type B)
- PTPRO (protein tyrosine phosphatase receptor type O)

Further genes annotated to more specific terms (2):
- PPP1CA (protein phosphatase 1 catalytic subunit alpha)
- EPCAM (epithelial cell adhesion molecule)

GO term: cadherin binding
Binding to cadherin, a type I membrane protein involved in cell adhesion.
Identifier: GO:0045296
Parent terms: is a cell adhesion molecule binding
Child terms with annotated genes: cadherin binding involved in cell-cell adhesion (2)
